SHORT syndrome
Drosophila melanogaster, Alliance of Genome Resources disease annotations

A syndrome of multiple anomalies whose name stands for short stature, hyperextensibility of joints, ocular depression, Rieger anomaly and teething delay which, along with mild intrauterine growth restriction, partial lipodystrophy, delayed bone age, hernias and progeroid appearance, that has material basis in heterozygous mutation in the PIK3R1 gene on chromosome 5q13.

Identifier: DOID:0111454
Synonyms: Aarskog-Ose-Pande syndrome; lipodystrophy-Rieger anomaly-diabetes syndrome; partial lipodystrophy with Rieger anomaly and short stature; Rieger anomaly-partial lipodystrophy syndrome; short stature, hyperextensibility, hernia, ocular depression, rieger anomaly, and teething delay
Parent terms: is a autosomal dominant disease; is a hypercalcemia; is a nephrocalcinosis; is a syndrome; is a Growth Disorders
Evidence codes: IEA electronic annotation

Associated genes (1):
- Pi3K21B (Pi3K21B): implicated via orthology, IEA based on PIK3R1 (Hsa), Pik3r1 (Mmu)
